GO term: commissural neuron differentiation in spinal cord
Species: Rattus norvegicus
Database: Gene Ontology annotations
Description: The process in which neuroepithelial cells in the ventral neural tube acquire specialized structural and/or functional features of commissural neurons. Commissural neurons in both vertebrates and invertebrates transfer information from one side of their bodies to the other through the midline. Differentiation includes the processes involved in commitment of a cell to a specific fate.
Identifier: GO:0021528
Parent terms: is a cell differentiation in spinal cord; is a central nervous system neuron differentiation
Aspect: biological process
Evidence codes: IEA electronic annotation; ISO sequence orthology

Genes annotated directly (1):
- Draxin (dorsal inhibitory axon guidance protein): involved in, IEA; ISO
